Gene set: GOBP_REGULATION_OF_MONOATOMIC_ANION_TRANSPORT
Species: Homo sapiens
Database: MSigDB 2026.2.Hs, GO biological process
Description: regulation of monoatomic anion transport
Exact source: GO:0044070

Members (11):
- ABCB1 (ATP binding cassette subfamily B member 1)
- ATP8B1 (ATPase phospholipid transporting 8B1)
- CA2 (carbonic anhydrase 2)
- GABRE (gamma-aminobutyric acid type A receptor subunit epsilon)
- GOPC (golgi associated PDZ and coiled-coil motif containing)
- PDZK1 (PDZ domain containing 1)
- RAB11B (RAB11B, member RAS oncogene family)
- STC1 (stanniocalcin 1)
- TCAF1 (TRPM8 channel associated factor 1)
- TCAF2 (TRPM8 channel associated factor 2)
- TRPA1 (transient receptor potential cation channel subfamily A member 1)
